microRNA set: MRPL20
Species: Homo sapiens
Database: miEAA, NPInter mature

microRNAs (34):
hsa-miR-103a-2-5p hsa-miR-10a-3p hsa-miR-10b-3p hsa-miR-1306-3p hsa-miR-132-3p hsa-miR-149-3p hsa-miR-15b-5p hsa-miR-16-1-3p hsa-miR-187-3p hsa-miR-193b-3p hsa-miR-195-3p hsa-miR-212-5p hsa-miR-217-5p hsa-miR-3064-3p hsa-miR-3120-3p hsa-miR-326 hsa-miR-330-3p hsa-miR-33a-3p hsa-miR-33b-3p hsa-miR-340-5p hsa-miR-362-5p hsa-miR-384 hsa-miR-424-5p hsa-miR-487a-3p hsa-miR-488-3p
hsa-miR-495-3p hsa-miR-497-3p hsa-miR-500b-5p hsa-miR-503-3p hsa-miR-5688 hsa-miR-6504-3p hsa-miR-670-5p hsa-miR-744-3p hsa-miR-9-5p
